# pyrroline-5-carboxylate reductase complex

Organism: Mus musculus
Source: Gene Ontology annotations
Aspect: cellular component
Evidence codes: IEA electronic annotation; ISO sequence orthology

A protein complex which is capable of pyrroline-5-carboxylate reductase activity.

Genes annotated directly (1):
- Pycr1 (pyrroline-5-carboxylate reductase 1): part of, IEA; ISO

Identifier: GO:1902792
Parent terms: is a oxidoreductase complex
